# ZNF430 human tf ARCHS4 coexpression

Organism: Homo sapiens
Source: Enrichr library ARCHS4 TFs Coexp
Set type: genes whose expression correlates most with the named gene across public RNA-seq samples
Resource: http://amp.pharm.mssm.edu/archs4

Genes (299):
HNRNPA1P45, SLC14A2, MRPS17P1, MRPL48, AC005752.10, C4orf36, AC073065.3, SPRYD4, MIER1, PGBD4, AP1S3, RP11-153M7.3, RP11-820K3.3, CHST12, USP49, INTS6, ZNF568, PDZD7, TRAV16, AGO3, STK24P1, NOS1, AC156455.2, ABRAXAS1, ZNF626,
TMEM266, CFAP69, GYG2P1, EIF3EP2, FOXL2NB, PCDHB1, CLUHP3, TMEM170A, RNF125, RP11-2I17.1, HINFP, RP3-449O17.1, RPL9P32, P2RX5-TAX1BP3, CATSPERG, EFCAB11, WDR89, RP11-617J18.1, FAM221A, RP11-455G16.1, AP006285.1, ZDHHC15, STAG3L3, FBXO48, ZNF429,
RPL7P52, ASPA, PDCD6IPP2, ZBTB8A, ZNF101, RP11-551L14.4, HELB, DMAC2L, GDF5-AS1, SPIRE2, TRBV6-2, TMEM236, ZNF737, PLEKHD1, ZNF714, MAS1, CCNB3P1, ZNF667, ZNF506, POC1B, SCAND2P, ZNF382, TMC2, C12orf76, RP11-484L7.1,
C5AR2, GEMIN6, PCDHA9, TMPRSS11BNL, ZNF396, GTF2IP7, GUSBP6, EXOSC1, YWHAQP5, RP11-497H16.5, KCTD19, SMIM11B, WDPCP, TMCO6, IZUMO2, USHBP1, RP11-339B9.1, FAM228B, TAF8, ZKSCAN3, RASGRP1, F2RL3, SLFN12L, GSTT4, NUGGC,
RP3-468K18.5, RP11-503N18.5, ZNF527, ATP1A4, ZNF264, ZNF431, RP11-229P13.2, TMEM192, ZNF681, ZNF716, RP11-111M22.2, CEACAM22P, RP11-298A10.2, LA16C-431H6.6, CYP27C1, AP006285.2, LGSN, CTD-2521M24.4, IPO5P1, CIBAR1P2, AL365202.1, CNKSR3, LHFPL5, DENND2D, LASP1NB,
ZNF529, STPG1, REDIC1, ZNF562, TRIM73, TPTE2P2, ATP11C, GALR1, DELEC1, TRBV6-3, RAD17P2, PCDHB13, LYPD5, PAAF1, ZNF611, TLCD2, ADGRD2, SPATA6L, KCNJ5, ZNF26, RP11-307A17.2, CFAP74, CCDC38, TSLIG3C, CA5A,
ZYG11A, EFCAB3, RP11-91P24.1, RP5-1000K24.2, HBS1L, HTN1, RP11-646I6.3, PDE4C, MRPL50, KB-1980E6.2, ZNF814, MPV17L, ZNF286B, CFAP97D1, ZNF793, MORN3, TMEM116, RPGRIP1L, AP002962.1, RPS2P44, ZBTB25, AC083899.1, LDHBP1, ZNF99, RP11-333E13.4,
ZNF891, ZNF850, RP11-270M14.1, ADAMTSL3, MBD5, MMS22L, GABPB2, LRP2BP, GPR137C, DLEU1, FBXO36, ZNF583, ZNF333, XPNPEP3, NOTO, ZNF829, ATP6V0A2, RP1-34L19.1, OR7D2, TERB1, GRK4, ASB18, ZNF263, GRAMD4P3, ZNF774,
RABL2B, C2orf92, ZNF766, SH2D6, PPP5D1P, HYKK, RP11-15G8.1, KIAA1143, RP11-586D19.1, GLIPR1L2, PPHLN1, ZNF273, SNX29P2, ZBTB8B, TMEM212, RP11-386I23.1, AC016712.1, LDHAL6CP, C3orf70, NPAP1, EGR3, KCNV1, PSMG4, ZC3H12D, SPATA17,
C1orf167, CD69, TMEM105, LRRC74B, NUBPL, MOGAT3, ZNF844, ZNF713, PDE11A, CTD-2554C21.2, CCDC122, ALG11, NPFFR1, ASB3, ABCB9, CFL1P1, SUZ12P1, ZNF674, PPIP5K2, ZNF969P, RP11-266L9.1, TSLIG1, OTUD6A, KIR3DX1, CA5B,
AC110926.4, PCDHA4, SEPTIN14, CASP2, CTC-281F24.3, CNR2, ZNF70, GRM6, CTD-3105H18.18, TMEM213, ABC7-42404400C24.1, KIF6, GLB1L3, LCOR, TSPAN31, RP11-58E21.1, CYSLTR1, PRR19, HCAR1, UQCRHL, MPLKIP, AP4S1, DRC8, OLA1P3, LETM2,
RP11-449H3.3, TOGARAM2, KCNG4, CATIP, GTF2IRD2, ELMO2, TCF23, METTL6, C2orf81, ZNF383, MTND4P30, LPO, SNIP1, FUT1, ZNF665, SLC52A1, ZNF8, PKD1L2, ARL17B, XKR9, AP003068.18, AC111200.2, LRRC57, HMGB1P8
